Organism: Macaca mulatta
Source: Gene Ontology annotations
Aspect: biological process
Evidence codes: IBA biological aspect of ancestor; IEA electronic annotation

Genes annotated directly (2):
- GMPPB: involved in, IEA; IBA
- MPI (mannose phosphate isomerase): involved in, IEA; IBA

Genes annotated directly: involved in, IEA (4):
- GMPPA
- PMM2 (phosphomannomutase 2)
- HK1 (hexokinase 1)
- PMM1 (phosphomannomutase 1)

GO term: GDP-mannose biosynthetic process
The chemical reactions and pathways resulting in the formation of GDP-mannose, a substance composed of mannose in glycosidic linkage with guanosine diphosphate.
Identifier: GO:0009298
Synonyms: GDP-mannose anabolism; GDP-mannose biosynthesis; GDP-mannose formation; GDP-mannose synthesis
Parent terms: is a nucleotide-sugar biosynthetic process; is a GDP-mannose metabolic process
